IXAZOMIB
Homo sapiens, DGIdb

Targets (41):
- ADRM1 (ADRM1 26S proteasome ubiquitin receptor): inhibitor; ChEMBL
- ALK (ALK receptor tyrosine kinase): JAX-CKB
- EML4 (EMAP like 4): JAX-CKB
- PSMA1 (proteasome 20S subunit alpha 1): inhibitor; ChEMBL
- PSMA2 (proteasome 20S subunit alpha 2): inhibitor; ChEMBL
- PSMA3 (proteasome 20S subunit alpha 3): inhibitor; ChEMBL
- PSMA4 (proteasome 20S subunit alpha 4): inhibitor; ChEMBL
- PSMA5 (proteasome 20S subunit alpha 5): inhibitor; ChEMBL
- PSMA6 (proteasome 20S subunit alpha 6): inhibitor; ChEMBL
- PSMA7 (proteasome 20S subunit alpha 7): inhibitor; ChEMBL
- PSMA8 (proteasome 20S subunit alpha 8): inhibitor; ChEMBL
- PSMB1 (proteasome 20S subunit beta 1): inhibitor; ChEMBL
- PSMB10 (proteasome 20S subunit beta 10): inhibitor; ChEMBL
- PSMB11 (proteasome subunit beta 11): inhibitor; ChEMBL
- PSMB2 (proteasome 20S subunit beta 2): inhibitor; ChEMBL
- PSMB3 (proteasome 20S subunit beta 3): inhibitor; ChEMBL
- PSMB4 (proteasome 20S subunit beta 4): inhibitor; ChEMBL
- PSMB5 (proteasome 20S subunit beta 5): inhibitor; ChEMBL, GuideToPharmacology
- PSMB6 (proteasome 20S subunit beta 6): inhibitor; ChEMBL
- PSMB7 (proteasome 20S subunit beta 7): inhibitor; ChEMBL
- PSMB8 (proteasome 20S subunit beta 8): inhibitor; ChEMBL
- PSMB9 (proteasome 20S subunit beta 9): inhibitor; ChEMBL
- PSMC1 (proteasome 26S subunit, ATPase 1): inhibitor; ChEMBL
- PSMC2 (proteasome 26S subunit, ATPase 2): inhibitor; ChEMBL
- PSMC3 (proteasome 26S subunit, ATPase 3): inhibitor; ChEMBL
- PSMC4 (proteasome 26S subunit, ATPase 4): inhibitor; ChEMBL
- PSMC5 (proteasome 26S subunit, ATPase 5): inhibitor; ChEMBL
- PSMC6 (proteasome 26S subunit, ATPase 6): inhibitor; ChEMBL
- PSMD1 (proteasome 26S subunit, non-ATPase 1): inhibitor; ChEMBL
- PSMD11 (proteasome 26S subunit, non-ATPase 11): inhibitor; ChEMBL
- PSMD12 (proteasome 26S subunit, non-ATPase 12): inhibitor; ChEMBL
- PSMD13 (proteasome 26S subunit, non-ATPase 13): inhibitor; ChEMBL
- PSMD14 (proteasome 26S subunit, non-ATPase 14): inhibitor; ChEMBL
- PSMD2 (proteasome 26S subunit ubiquitin receptor, non-ATPase 2): inhibitor; ChEMBL
- PSMD3 (proteasome 26S subunit, non-ATPase 3): inhibitor; ChEMBL
- PSMD4 (proteasome 26S subunit ubiquitin receptor, non-ATPase 4): inhibitor; ChEMBL
- PSMD6 (proteasome 26S subunit, non-ATPase 6): inhibitor; ChEMBL
- PSMD7 (proteasome 26S subunit, non-ATPase 7): inhibitor; ChEMBL
- PSMD8 (proteasome 26S subunit, non-ATPase 8): inhibitor; ChEMBL
- SEM1 (SEM1 26S proteasome subunit): inhibitor; ChEMBL
- TP53 (tumor protein p53): JAX-CKB
